Set: Vaccinia virus Ankara serine protease inhibitor, SPI-3
Species: Homo sapiens
Database: Enrichr library Virus-Host PPI P-HIPSTer 2020
Set type: human proteins that interact, or are predicted to interact, with a virus or viral protein
Resource: http://phipster.org/

Genes (31):
APP ARRB2 EP300 EZR FN1 GRB2 KLK2 NPM1 PLAU PRSS3P2 RAD23B SERPINA12 SERPINA9 SERPINB1 SERPINB4 SERPINB8 SERPINB9 SERPIND1 SERPINE2 SERPINI1 SFN SRC STAT1 UBC UBD
YWHAB YWHAE YWHAG YWHAH YWHAQ YWHAZ
